Gene list: ubiquitin-like protein conjugating enzyme binding (GO:0044390)
Species: Caenorhabditis elegans
Database: WormEnrichr library GO Molecular Function 2018
Set type: genes annotated to a Gene Ontology molecular function

Genes (20):
rfp-1, ari-1.4, ari-1.1, F56D2.2, ari-2, F56D2.5, pdr-1, Y49F6B.9, ufc-1, uba-5, ari-1.2, tli-1, uev-1, siah-1, tag-314, rnf-5, C17H11.6, ari-1.3, ubr-1, dcn-1
